Organism: Homo sapiens
Source: Harmonizome dataset GeneRIF Biological Term Annotations
Set type: biological term
Association: gene-biological term associations from literature-supported statements describing functions of genes
Measurement: association by literature curation

Genes (7):
- CFTR (CF transmembrane conductance regulator)
- DNASE1 (deoxyribonuclease 1)
- KRAS (KRas proto-oncogene, GTPase)
- MGAT4A (alpha-1,3-mannosyl-glycoprotein 4-beta-N-acetylglucosaminyltransferase A)
- MGAT4B (alpha-1,3-mannosyl-glycoprotein 4-beta-N-acetylglucosaminyltransferase B)
- VEGFA (vascular endothelial growth factor A)
- ZEB1 (zinc finger E-box binding homeobox 1)

Gene list: ivb
